Organism: Homo sapiens
Source: MSigDB 2026.2.Hs, Human Phenotype Ontology

Members (13):
ATM, BMPR1A, BRCA2, CHEK2, GATM, MUTYH, NPAT, POLD1, POLE, RPS20, SEMA4A, SLC6A8, TNPO3

Gene set: HP_ABNORMAL_CIRCULATING_CREATINE_CONCENTRATION
Abnormal circulating creatine concentration. Any deviation from the normal concentration of creatine in the blood circulation. []
Exact source: HP:0012113
